leucokinin receptor activity
Drosophila melanogaster, Gene Ontology annotations

Combining with a leucokinin, any of several octapeptide hormones found in insects, and transmitting the signal to initiate a change in cell activity.

Identifier: GO:0042071
Parent terms: is a signaling receptor activity
Aspect: molecular function
Evidence codes: IDA direct assay

Genes annotated directly (1):
- Lkr (Leucokinin receptor): enables, IDA (has input Lk; part of G protein-coupled receptor signaling pathway) PMID:12163486
